# Carm1

Organism: Mus musculus
Source: miEAA, NPInter mature

microRNAs (5):
- mmu-miR-24-1-5p
- mmu-miR-326-3p
- mmu-miR-330-3p
- mmu-miR-763
- mmu-miR-138-5p
